Galloway-Mowat syndrome 3
Homo sapiens, Rat Genome Database disease ontology annotations

A Galloway-Mowat syndrome that has material basis in homozygous or compound heterozygous mutation in the OSGEP gene on chromosome 14q11.

Identifier: DOID:0080245
Synonyms: GAMOS3; OSGEP-RELATED CONDITION
Parent terms: is a autosomal recessive disease; is a Galloway-Mowat syndrome
Evidence codes: IAGP association of genotype and phenotype

Genes annotated directly (1):
- OSGEP (O-sialoglycoprotein endopeptidase): IAGP from ClinVar; IAGP from OMIM; IAGP from ClinVar PMID:25741868; 2 more
